Sylvilagus nuttallii: curated Gene Ontology annotations
Source: UniProt-GOA
Evidence codes: ISS sequence or structural similarity

mitochondrial inner membrane (cellular component, GO:0005743)
- MT-CYB (Cytochrome b): located in, ISS
